A-674563
Homo sapiens, DSigDB

Evidence: kinase inhibitor profiling, Kinome Scan panel

Targets (77):
- CAMK2A (calcium/calmodulin dependent protein kinase II alpha): Kd 320.0 nM
- PIM1 (Pim-1 proto-oncogene, serine/threonine kinase): Kd 180.0 nM
- CDKL2 (cyclin dependent kinase like 2): Kd 700.0 nM
- DYRK1A (dual specificity tyrosine phosphorylation regulated kinase 1A): Kd 2.1 nM
- PRKCD (protein kinase C delta): Kd 27.0 nM
- CIT (citron rho-interacting serine/threonine kinase): Kd 13.0 nM
- CSNK1D (casein kinase 1 delta): Kd 210.0 nM
- MAP3K7 (mitogen-activated protein kinase kinase kinase 7): Kd 640.0 nM
- FLT3 (fms related receptor tyrosine kinase 3): Kd 200.0 nM; Kd 83.0 nM; Kd 43.0 nM; Kd 78.0 nM
- MAP3K19 (mitogen-activated protein kinase kinase kinase 19): Kd 230.0 nM
- PIP5K1A (phosphatidylinositol-4-phosphate 5-kinase type 1 alpha): Kd 250.0 nM
- PRKG1 (protein kinase cGMP-dependent 1): Kd 270.0 nM
- PRKD3 (protein kinase D3): Kd 1000.0 nM
- CDK14 (cyclin dependent kinase 14): Kd 790.0 nM
- CSNK1G3 (casein kinase 1 gamma 3): Kd 910.0 nM
- HIPK3 (homeodomain interacting protein kinase 3): Kd 110.0 nM
- PAK4 (p21 (RAC1) activated kinase 4): Kd 980.0 nM
- CSNK1G1 (casein kinase 1 gamma 1): Kd 530.0 nM
- PKN2 (protein kinase N2): Kd 590.0 nM
- MELK (maternal embryonic leucine zipper kinase): Kd 590.0 nM
- CDKL5 (cyclin dependent kinase like 5): Kd 200.0 nM
- PAK5 (p21 (RAC1) activated kinase 5): Kd 670.0 nM
- PIM3 (Pim-3 proto-oncogene, serine/threonine kinase): Kd 140.0 nM
- CLK1 (CDC like kinase 1): Kd 1.4 nM
- MAP4K4 (mitogen-activated protein kinase kinase kinase kinase 4): Kd 140.0 nM
- STK33 (serine/threonine kinase 33): Kd 220.0 nM
- CLK2 (CDC like kinase 2): Kd 0.51 nM
- CAMK2D (calcium/calmodulin dependent protein kinase II delta): Kd 270.0 nM
- MYLK (myosin light chain kinase): Kd 870.0 nM
- CAMK2B (calcium/calmodulin dependent protein kinase II beta): Kd 970.0 nM
- PRKCH (protein kinase C eta): Kd 9.5 nM
- CAMKK2 (calcium/calmodulin dependent protein kinase kinase 2): Kd 740.0 nM
- MAPK15 (mitogen-activated protein kinase 15): Kd 89.0 nM
- AAK1 (AP2 associated kinase 1): Kd 43.0 nM
- GSK3B (glycogen synthase kinase 3 beta): Kd 350.0 nM
- AKT3 (AKT serine/threonine kinase 3): Kd 180.0 nM
- CAMKK1 (calcium/calmodulin dependent protein kinase kinase 1): Kd 810.0 nM
- TNIK (TRAF2 and NCK interacting kinase): Kd 140.0 nM
- BMP2K (BMP2 inducible kinase): Kd 120.0 nM
- TAOK1 (TAO kinase 1): Kd 470.0 nM
- HIPK4 (homeodomain interacting protein kinase 4): Kd 760.0 nM
- PRKCQ (protein kinase C theta): Kd 12.0 nM
- PRKACA (protein kinase cAMP-activated catalytic subunit alpha): Kd 56.0 nM
- PKN1 (protein kinase N1): Kd 210.0 nM
- MINK1 (misshapen like kinase 1): Kd 100.0 nM
- AKT1 (AKT serine/threonine kinase 1): Kd 76.0 nM
- CLK3 (CDC like kinase 3): Kd 160.0 nM
- PRKG2 (protein kinase cGMP-dependent 2): Kd 19.0 nM
- DMPK (DM1 protein kinase): Kd 92.0 nM
- HIPK1 (homeodomain interacting protein kinase 1): Kd 230.0 nM
- PRKACB (protein kinase cAMP-activated catalytic subunit beta): Kd 90.0 nM
- SRPK1 (SRSF protein kinase 1): Kd 550.0 nM
- PRKX (protein kinase cAMP-dependent X-linked catalytic subunit): Kd 97.0 nM
- CSNK1G2 (casein kinase 1 gamma 2): Kd 380.0 nM
- CSNK1E (casein kinase 1 epsilon): Kd 120.0 nM
- CLK4 (CDC like kinase 4): Kd 0.53 nM
- DYRK1B (dual specificity tyrosine phosphorylation regulated kinase 1B): Kd 3.9 nM
- CDK9 (cyclin dependent kinase 9): Kd 180.0 nM
- CAMK2G (calcium/calmodulin dependent protein kinase II gamma): Kd 890.0 nM
- RIOK3 (RIO kinase 3): Kd 690.0 nM
- RET (ret proto-oncogene): Kd 180.0 nM
- CDC42BPB (CDC42 binding protein kinase beta): Kd 95.0 nM
- DYRK2 (dual specificity tyrosine phosphorylation regulated kinase 2): Kd 63.0 nM
- CDC42BPG (CDC42 binding protein kinase gamma): Kd 460.0 nM
- CILK1 (ciliogenesis associated kinase 1): Kd 550.0 nM
- ROCK1 (Rho associated coiled-coil containing protein kinase 1): Kd 37.0 nM
- PIM2 (Pim-2 proto-oncogene, serine/threonine kinase): Kd 220.0 nM
- CDK7 (cyclin dependent kinase 7): Kd 70.0 nM
- PAK6 (p21 (RAC1) activated kinase 6): Kd 760.0 nM
- PRKCE (protein kinase C epsilon): Kd 11.0 nM
- RIOK1 (RIO kinase 1): Kd 620.0 nM
- KIT (KIT proto-oncogene, receptor tyrosine kinase): Kd 1000.0 nM
- HIPK2 (homeodomain interacting protein kinase 2): Kd 220.0 nM
- GAK (cyclin G associated kinase): Kd 180.0 nM
- CAMK4 (calcium/calmodulin dependent protein kinase IV): Kd 710.0 nM
- LATS2 (large tumor suppressor kinase 2): Kd 620.0 nM
- CDC42BPA (CDC42 binding protein kinase alpha): Kd 380.0 nM
